Kinase: HASPIN (histone H3 associated protein kinase)
Species: Homo sapiens
Database: KEA3, mentha library
Content: binding partners from mentha

Interacting proteins (25):
- APP (amyloid beta precursor protein)
- AURKB (aurora kinase B)
- EEF1D (eukaryotic translation elongation factor 1 delta)
- EHMT1 (euchromatic histone lysine methyltransferase 1)
- FBL (fibrillarin rRNA 2'-O-methyltransferase)
- FBXL6 (F-box and leucine rich repeat protein 6)
- H3C12 (H3 clustered histone 12)
- HERC5 (HECT and RLD domain containing E3 ubiquitin protein ligase 5)
- HSF2BP (heat shock transcription factor 2 binding protein)
- HSP90AB1 (heat shock protein 90 alpha family class B member 1)
- KPNA6 (karyopherin subunit alpha 6)
- LRP1 (LDL receptor related protein 1)
- MATR3 (matrin 3)
- MDFI (MyoD family inhibitor)
- MYC (MYC proto-oncogene, bHLH transcription factor)
- NANOG (Nanog homeobox)
- P4HA3 (prolyl 4-hydroxylase subunit alpha 3)
- RBM4B (RNA binding motif protein 4B)
- RPL28 (ribosomal protein L28)
- SIRT6 (sirtuin 6)
- THAP11 (THAP domain containing 11)
- THBS3 (thrombospondin 3)
- TNFRSF19 (TNF receptor superfamily member 19)
- ZNF169 (zinc finger protein 169)
- ZNF324B (zinc finger protein 324B)
